# regulation of cell proliferation involved in tissue homeostasis

Organism: Danio rerio
Source: Gene Ontology annotations
Aspect: biological process
Evidence codes: IMP mutant phenotype

Any process that modulates the frequency, rate or extent of cell proliferation resulting in the maintenance of a steady-state number of cells within a tissue.

Genes annotated directly (1):
- lef1 (lymphoid enhancer binding factor 1): acts upstream of or within, IMP PMID:21862557

Identifier: GO:0060784
Parent terms: is a regulation of cell population proliferation; part of homeostasis of number of cells within a tissue
